Gene list: PMC6756037-41375 2019 392 MOESM14 ESM.xlsx-DOWN In prePB-Unnamed 2
Species: Homo sapiens
Database: Enrichr library Rummagene signatures
Study: PMC6756037
Set type: gene sets mined from supplementary tables of open-access papers
Resource: https://rummagene.com/

Labelled down (55):
- ABCA7 (ATP binding cassette subfamily A member 7)
- AICDA (activation induced cytidine deaminase)
- BBC3 (BCL2 binding component 3)
- BCL11A (BCL11 transcription factor A)
- BCL2A1 (BCL2 related protein A1)
- BLK (BLK proto-oncogene, Src family tyrosine kinase)
- CACNA1E (calcium voltage-gated channel subunit alpha1 E)
- CARM1 (coactivator associated arginine methyltransferase 1)
- CARMIL2 (capping protein regulator and myosin 1 linker 2)
- CCL22 (C-C motif chemokine ligand 22)
- CD22 (CD22 molecule)
- CD27 (CD27 molecule)
- CD83 (CD83 molecule)
- CNR2 (cannabinoid receptor 2)
- CXCR5 (C-X-C motif chemokine receptor 5)
- CYP1A1 (cytochrome P450 family 1 subfamily A member 1)
- DDR1 (discoidin domain receptor tyrosine kinase 1)
- DTX1 (deltex E3 ubiquitin ligase 1)
- FGR (FGR proto-oncogene, Src family tyrosine kinase)
- GPR55 (G protein-coupled receptor 55)
- GSDME (gasdermin E)
- HRK (harakiri, BCL2 interacting protein)
- HTR3A (5-hydroxytryptamine receptor 3A)
- LAMA5 (laminin subunit alpha 5)
- LAMP3 (lysosome associated membrane protein 3)
- LCK (LCK proto-oncogene, Src family tyrosine kinase)
- LTB (lymphotoxin beta)
- LYL1 (LYL1 basic helix-loop-helix family member)
- MAPK11 (mitogen-activated protein kinase 11)
- MELTF (melanotransferrin)
- NCR3 (natural cytotoxicity triggering receptor 3)
- NECTIN1 (nectin cell adhesion molecule 1)
- NEK6 (NIMA related kinase 6)
- NME3 (NME/NM23 nucleoside diphosphate kinase 3)
- PAX5 (paired box 5)
- PIK3AP1 (phosphoinositide-3-kinase adaptor protein 1)
- REL (REL proto-oncogene, NF-kB subunit)
- RELB (RELB proto-oncogene, NF-kB subunit)
- RXRA (retinoid X receptor alpha)
- SHF (Src homology 2 domain containing F)
- TCF7 (transcription factor 7)
- TELO2 (telomere maintenance 2)
- TIGIT (T cell immunoreceptor with Ig and ITIM domains)
- TLR1 (toll like receptor 1)
- TNF (tumor necrosis factor)
- TNFRSF10A (TNF receptor superfamily member 10a)
- TNFRSF10B (TNF receptor superfamily member 10b)
- TNFRSF10C (TNF receptor superfamily member 10c)
- TNFRSF10D (TNF receptor superfamily member 10d)
- TNFRSF13B (TNF receptor superfamily member 13B)
- TNFSF14 (TNF superfamily member 14)
- TRAF4 (TNF receptor associated factor 4)
- TRIP6 (thyroid hormone receptor interactor 6)
- ZNF493 (zinc finger protein 493)
- ZNF600 (zinc finger protein 600)
